# PMC9445361-Table 4.xlsx-MYC-MYC Targets MYC

Organism: Homo sapiens
Source: Enrichr library Rummagene transcription factors
Set type: gene sets mined from supplementary tables of open-access papers
Resource: https://rummagene.com/

Genes (254):
ABCE1, ACP1, AIMP2, AP3S1, APEX1, BUB3, BYSL, C1QBP, CAD, CANX, CBX3, CCNA2, CCT2, CCT3, CCT4, CCT5, CCT7, CDC20, CDC45, CDK2, CDK4, CLNS1A, CNBP, COPS5, COX5A,
CSTF2, CTPS1, CUL1, CYC1, DCTPP1, DDX18, DDX21, DEK, DHX15, DUSP2, DUT, EEF1B2, EIF1AX, EIF1AY, EIF2S1, EIF2S2, EIF3B, EIF3D, EIF3J, EIF4A1, EIF4E, EIF4G2, EIF4H, EPRS1, ERH,
ETF1, EXOSC5, EXOSC7, FAM120A, FARSA, FASTKD4, FBL, G3BP1, GLO1, GNL3, GOT2, GRWD1, GSPT1, H2AZ1, HDAC2, HDDC2, HDGF, HK2, HNRNPA1, HNRNPA1L2, HNRNPA1L3, HNRNPA2B1, HNRNPA3, HNRNPC, HNRNPCL1,
HNRNPCL2, HNRNPCL4, HNRNPD, HNRNPR, HNRNPU, HPRT1, HSP90AB1, HSP90AB3P, HSPD1, HSPE1, IARS1, IFRD1, ILF2, IMP4, IMPDH2, IPO4, KARS1, KPNA2, KPNB1, LAS1L, LDHA, LSM2, LSM7, MAD2L1, MAP3K6,
MCM2, MCM4, MCM5, MCM6, MCM7, MPHOSPH10, MRPL23, MRPL9, MRPS18B, MRTO4, MYBBP1A, NAA11, NAP1L1, NCBP1, NCBP2, NCBP2L, NDUFAB1, NDUFAF4, NHP2, NIP7, NME1, NOC4L, NOLC1, NOP16, NOP2,
NOP56, NPM1, ODC1, ORC2, PA2G4, PABPC1, PABPC3, PABPC4, PCBP1, PCNA, PES1, PGK1, PHB1, PHB2, PLK1, PLK4, POLD2, POLE3, PPAN, PPAN-P2RY11, PPIA, PPM1G, PPRC1, PRDX3, PRDX4,
PRMT3, PRPF31, PRPS2, PSMA1, PSMA2, PSMA4, PSMA6, PSMA7, PSMB2, PSMB3, PSMC4, PSMC6, PSMD1, PSMD14, PSMD3, PSMD7, PSMD8, PTGES3, PUS1, PWP1, RABEPK, RACK1, RAD23B, RAN, RANBP1,
RCL1, RFC4, RNPS1, RPL14, RPL18, RPL22, RPL34, RPLP0, RPLP0P6, RPS10, RPS2, RPS3, RPS5, RPS6, RRM1, RRP12, RRP9, RSL1D1, RUVBL2, SERBP1, SET, SETSIP, SF3A1, SF3B3, SLC19A1,
SLC25A3, SLC29A2, SMARCC1, SNRPA, SNRPA1, SNRPB2, SNRPD1, SNRPD2, SNRPD3, SNRPG, SNRPGP15, SORD, SRM, SRPK1, SRSF1, SRSF2, SRSF3, SRSF7, SSB, SSBP1, STARD7, SUPV3L1, SYNCRIP, TARDBP, TCOF1,
TCP1, TFB2M, TFDP1, TFDP3, TMEM97, TOMM70, TRA2B, TRIM28, TUFM, TXNL4A, TYMS, U2AF1, UBA2, UBE2E1, UBE2L3, UBE2L5, UNG, USP1, UTP20, VBP1, VDAC1, VDAC3, WDR43, WDR74, XPO1,
XPOT, XRCC6, YWHAE, YWHAQ

Study: PMC9445361
